Organism: Homo sapiens
Source: GenCC gene-disease validity submissions

Genes (1):
- LOX (lysyl oxidase): moderate (autosomal dominant, Ambry Genetics); strong (autosomal dominant, Genomics England PanelApp); strong (autosomal dominant, Labcorp Genetics (formerly Invitae)) PMID:12417550 PMID:26838787; strong (autosomal dominant, PanelApp Australia) PMID:26838787 PMID:30071989

Disease: aortic aneurysm, familial thoracic 10
Identifier: MONDO:0014950
